Organism: Homo sapiens
Source: Harmonizome dataset DepMap CRISPR Gene Dependency
Set type: cell line
Association: gene-cell line associations by sensitivity of cell line to gene knockdown
Measurement: relative cell proliferation

Genes (1721):
MAOA, FRAS1, MCUB, PPP1R36, IFI16, JAM2, ENPP4, TFEC, DNAL1, ANTXR2, CCBE1, ANGPTL3, CD47, CABS1, VN1R1, KCNN3, ZNF304, BPNT2, KLRB1, DEFB112, ZFP82, SORBS1, ZBTB6, CHRNB4, SH3BP2,
BRDT, GCKR, CHPT1, FGF23, LYLDT1, COL28A1, ODAPH, CCR8, NR1H2, STARD6, NT5C2, CCDC152, ZNF606, STAC, KRTAP20-1, RIMOC1, BCAP29, PLSCR2, BLMH, SMCO1, CCDC42, NKG7, PTK2B, SNX24, TMPRSS11D,
GPR139, RGS21, TAB3, ARL3, VSIG2, GBP3, DNAH12, OSBPL3, IFNAR2, ADAM32, CFHR3, ENDOU, TIMM21, CCDC81, ADGRG6, CCDC82, ATAD2B, GDA, TMEM225, OCSTAMP, KNOP1, COL11A2, ZNF770, LRTM2, CRHBP,
ACSF3, FAM177B, HERPUD2, PIGR, TSNAX, SDC4, ACTL10, P2RY10, PRDM13, TAB2, SSMEM1, KIAA1755, ZNF527, CFHR1, CRISP2, CLYBL, FAM169A, MIA3, FAM184B, TMEM236, CAPN6, MARVELD2, ADISSP, ABRACL, CREB3L3,
ARG1, GIPC2, UTS2, CCPG1, SOX13, ALOX15, FAM9A, ACTRT2, SIGLEC5, NRTN, GKN1, ZNF12, TMPRSS11F, ACAT1, PADI1, CRYZ, TAS2R39, NPAS2, ARHGEF19, TMEM150A, HERC5, TRIM16, IDO1, KIAA1958, ECI2,
TSPAN8, MYH15, ZNF529, ANXA2, PCDH9, PGK2, FILIP1L, CXorf66, LY6D, CTXN2, KLHDC1, IL38, ZBED3, ARHGAP44, BBS5, EPS8, STON1, HMG20A, SPINK6, AP4E1, SESTD1, GNA12, DAPP1, TCEAL9, DPEP2,
BAG1, SPZ1, LYRM7, DLGAP4, TMEM128, NDRG4, SPOPL, N4BP1, NXPH2, PKD2L2, TNK1, TNFRSF1B, TMC1, LRRFIP2, ARMCX4, LRRC28, RBL1, DOP1A, TNFRSF1A, RMDN1, DDX60, NOD2, SEC14L4, EYA4, CBR1,
DGAT2L6, SMIM14, ZFYVE16, G3BP2, SLITRK4, NMS, IL1R2, LRRC27, IKZF4, SLC25A4, ZNF813, TCF20, NMU, TMEM106B, TIMM17B, PDE5A, HOXB1, LEPROTL1, GABRB2, LILRA2, ZNF773, NNT, SLC25A53, EIF2A, RTP4,
DNHD1, S100Z, KLRF1, SNX6, GML, ICOSLG, NEUROD4, P2RY12, IL25, ZNF311, NTN3, FZD2, ARHGAP15, ZNF43, SPRYD3, IFT52, TGFBI, FGB, ARMH4, ZNF343, IL1RN, YTHDF1, FABP3, GPR87, CANX,
PTPN18, OGN, PLA2G2F, TP53I11, B2M, SH3GLB1, CD58, GJB7, IMPG1, LAMA4, CCNB2, TMEM40, ANKIB1, ZNF134, B9D1, MMAA, S100A13, ZPLD1, SPPL2A, KLRF2, ACTC1, ZFP42, HPCA, EID3, SIRPB2,
ADPRM, HMOX1, RAX, ACTL7B, CYP2A7, MAN2C1, SERPINI2, CRMP1, PTH2, PLPPR4, TET2, LY6G5B, ITGB3, KCTD19, TRO, CCN5, QKI, AKAP3, PNLDC1, ZNF559, TFF3, CHIC1, FNBP1, MSANTD2, NEK5,
PLOD1, CRABP1, SFTPA2, PGPEP1, INO80E, STAT6, CCDC15, CDCA7L, CCDC7, KRT38, LILRA4, REPIN1, ABCG8, ALDH1B1, IL4, CYSTM1, SERINC5, TRIM35, C1orf198, LAMP5, FPR1, CFP, SPINK5, MCCC2, UBXN6,
CNNM2, NCS1, GLP2R, RNFT1, ZNF681, ABHD1, GCNA, MYH8, OXER1, GPR15LG, TMBIM6, TMC7, LARP1B, TCTN1, CRYAB, FOXB2, TACR3, GRHL3, RNF152, SDF2, SNAI3, INCA1, SPAG6, SRA1, FBXO10,
KCNB2, DCP1B, TXNDC5, FBXL2, KRT32, DNAJC25, RHEBL1, ANO3, GAST, HPS4, MITD1, RNF186, FATE1, PDZRN3, CD3E, ILKAP, SMAP1, ERVFRD-1, CYP2C18, DCAF17, LGI1, GRHPR, CASP5, ABCC8, HMGN5,
RAET1E, CHAC2, MS4A2, DPP8, UBE2R2, SLC13A5, FBXL5, CETN3, POFUT3, RAB15, GPR148, TMEM60, DESI2, ZNF454, MEOX1, ZCCHC13, ISLR, RAD23B, ADAM30, CNOT6, TRPC5, GLYATL1, CRACR2A, ATP6V1G2, ZNF577,
UGT1A9, MKLN1, ZBTB40, ZNF398, MCIDAS, ZSWIM2, C8G, NCAM2, P2RX7, UBQLN3, CEACAM1, SNX33, NRSN1, TMEM219, MAP3K12, TFPI2, XIRP1, SLC23A2, GOLT1A, MACIR, TMEM217, FOXN2, TREML2, ZNF534, PIH1D2,
CHIA, CELA2B, LAMC3, MAB21L3, SLC35F3, LPIN3, PANK1, P2RY14, NDRG1, ZNF444, TOGARAM1, DGAT2, TUBA8, PNMA8A, SHBG, TAS1R1, ACBD5, CD2AP, SLC8A1, ZNF189, GPR75, SLCO3A1, PI4K2B, LTA, RAB11FIP4,
BBS9, DBNDD2, NAT2, CCDC39, ZNF177, ANO9, TBCCD1, NEK3, NUDT2, LRRC63, ACYP2, PIP, ARC, SECISBP2, PTGS2, ACP3, LIM2, POMC, PEA15, RGL2, TREM1, IPMK, TNIK, ATP8A2, DHX57,
SPRY2, ZCCHC24, ZNF641, ZBTB8B, ZNF786, RAB11B, ZGRF1, ZNF480, ELAPOR2, GNG12, C5orf15, TRPM8, STAMBPL1, LRRC49, PDE7A, SPATA4, MRC1, HDDC2, TRIM14, NKX6-1, TAFA2, SLC38A9, PEX11G, FAM170A, RORB,
ISG20, GPM6B, NKAIN1, SDCCAG8, DAOA, MLLT3, GLB1L2, ACE, PJA1, CILP, SCNN1A, MAP2K7, FRMD7, UTS2B, ZNF439, LRRC66, ALG10, COL4A4, CFAP276, SYTL3, ENPP1, PDE6B, SIGLECL1, SEL1L3, TMEM200A,
PABPN1L, TENM3, IL21R, CFAP97D1, ZNF530, ECPAS, ULK2, MAPK1IP1L, CCHCR1, GBP1, CD27, RGS18, FBXO22, PHACTR4, PSORS1C1, PAN2, AP1AR, RAPGEF3, ZYG11B, BTG3, A2ML1, CCL8, SMAD6, ZMYM3, DYM,
APOA4, TRIB2, VPS26B, RSRC1, MUCL3, LINGO1, CAST, RNF6, FAM43A, CDC34, CNIH3, HDAC5, B3GALNT1, FAHD2A, C1orf35, ZNF611, SUN2, SAMD13, MMP3, TCN2, C10orf53, SENP7, ZNF318, WFDC1, DIRAS1,
GATAD2B, LMBR1L, MAP1B, MORF4L2, ZNF597, JMY, MAN2A2, MAMDC4, PGAP6, CEP290, EPHX1, SCFD2, POPDC3, MXD4, DCUN1D1, CA2, TMEM14A, RUNX1T1, SPOP, KRTAP13-2, FBP2, CD72, DUSP5, PLAAT3, BIN2,
TCN1, ADGRG4, RPA4, KRTAP12-3, MAGEB16, NMRK2, PROC, ATP5MC3, BIK, TMEM26, CCL19, GAS2L2, FRA10AC1, LRRC18, MRI1, CCDC190, HECW1, BEND6, ACKR1, ADH1A, TTLL7, IL33R, ODC1, CAPN14, MCAM,
NKX2-3, MISP, ATF1, NRIP2, ANXA7, HADH, KRT35, NPPB, PHF1, WHAMM, CHRNA3, LIPG, EDNRA, DCAF12L2, MGST3, KRABD2, CLCNKA, E2F5, PLB1, CYSLTR2, SLC22A15, ZNF551, ZNF844, CCDC112, HDIP1,
XIRP2, NICN1, SLC35E4, HIF1A, MX2, TEX26, HES7, ATOSB, G6PC2, NUDT7, ELMOD2, ATG4A, FABP1, ABCA13, STARD4, SIAE, ZCCHC12, CCNF, ANKRD22, KLK13, B4GALNT1, MYL2, KRTAP13-1, PLAC8, PRSS38,
ZNF776, OSBPL10, MBL2, ZNF782, ZBTB3, SIRPG, B3GNT8, SIGLEC7, CCSAP, PNMA1, CCL25, ADD1, PRPF40B, HGF, MADD, TMEM126A, CDCA7, CEBPB, TMEM144, KRTAP19-8, SLC1A4, MAP3K7, TNFRSF10A, HHIP, POC1B,
CTBS, VPS37C, ATXN3, MTNAP1, S100A9, FRMD8, ROR2, EPHB1, RAP1GAP2, CDH12, PPHLN1, CYTH3, SPTAN1, MYBPC2, ABHD4, ZNF680, ADGRG2, POU6F2, ZNF319, LRP11, RXRB, IER5L, TMEM184B, PDIA5, TOR1AIP2,
ZNF300, WNT1, ECI1, KNSTRN, CYP3A43, CASP10, PNMT, TCF23, C1orf105, NXPE1, MIF4GD, PCSK4, BTBD16, PRSS3, FAM186A, LYZ, ACAT2, MSH2, CRY2, GALNT16, AREL1, BBOF1, CDCA4, APOBEC3A, LRP1,
TMEM200B, NRG1, KIF12, SMUG1, ZNF775, ARL13A, MGAT4B, SIX1, DRD5, DPCD, HSPA2, FTO, KCNH4, PPEF2, PTPRA, EOGT, ZNF486, RASD1, CAPG, MOB1B, MAGEA12, DTX3L, ORMDL2, BTN3A2, CCR9,
MINDY3, SMOC1, DRC3, FAM47B, TRAP1, NTMT1, GIGYF1, SLC44A3, TMPRSS7, IL31RA, ZIK1, NCALD, CLN5, EXOC3L2, DRD1, RIMS3, MYRIP, ADAM12, PDIA3, ELL3, MBD3L1, PRMT9, ANKRD61, GARIN1A, KRTAP1-5,
TAS2R9, GNS, RNF207, CDCP2, PRXL2A, RGS16, GPX3, UCHL3, ZNF114, PLEK2, GBP5, M1AP, ZNF83, BTG4, ZBTB49, PLSCR4, SLFN5, LETM2, N4BP2L1, ACRBP, HOXA5, MFRP, DHRS7C, IKBKG, ACOT7,
MARCKSL1, PDILT, FLNC, TPPP2, MAN2A1, CNST, CAMSAP3, ZNF682, SYCP2, CSN2, P2RX3, EEIG2, WNT8B, RCHY1, LRRC25, ZNF524, PIP4K2B, OPN1SW, RND1, CLEC11A, ZNF154, SYNDIG1L, GPR82, PRDM2, CD163L1,
SLC10A7, AKAP6, PTPDC1, OTOP3, HSD11B2, MALL, KLHL2, MOB3A, PCDHGA8, UAP1L1, GASK1A, TNP2, CR2, TOX3, SPRR3, TEX35, KBTBD4, MND1, IFIH1, ZBTB24, ZFYVE1, PIK3C2A, EMCN, EPHA6, MBIP,
PLAAT2, PHC1, GPX2, ALDOB, CD300LF, DOK7, ZC3H7B, SPATA18, BNC1, RGMA, UGT2B15, CXCR6, RFXAP, RNF141, REEP5, RBPMS2, ACTL6B, PARP3, TMEM187, DUOX1, CNGA2, ACAP2, HOXA1, RORA, TARBP2,
GLIPR2, KRT37, TLR6, ASIC1, GPR141, AP3B2, ATG2B, ARHGEF25, LILRB5, DCT, AMER1, ZNF768, BARX1, ATL3, USP21, MIF, PATE3, H2AP, WWC2, KLHL7, SPG7, SORL1, SNX17, B4GALT1, KCNIP3,
EPN2, SPATA19, JKAMP, ROBO3, TMEM35A, C19orf12, ZNF689, PRKACG, FYN, TSHZ2, ZPBP2, NPM3, PDZD7, CCDC43, RAVER2, AVPR2, HOXC8, KCNN4, SMIM15, ZNF587B, IFT88, PHC2, ADAM10, TXNDC2, SLC37A2,
GSTZ1, NT5C1B, SMPD4, CC2D2A, KCNK1, DUSP4, MSI2, ZNF160, TEC, KRTAP13-4, NUFIP2, HDX, PRSS58, SEC11A, SLC46A2, BROX, FCRLA, RHOG, NMBR, ABCD1, RC3H2, ZNF557, NTRK2, ZNF667, IL17D,
HLA-C, SGPL1, SLC37A1, RP2, TRIM54, NLRP12, FCAMR, RIPK2, MBD5, MIA, SFRP5, HSP90AB1, ZNF586, TMEM63A, ASB9, TMEM106A, TMEM207, KIAA1210, C1QTNF6, CDKL4, CKAP2, DNALI1, KLRC2, FTL, NAV3,
SLC5A6, CFAP57, NUDT3, SLC25A45, NEGR1, PDSS2, SLC35G3, EEF1AKMT3, AKAP5, ZNF662, TM9SF3, ZNF420, POGLUT3, BCDIN3D, AGPAT5, TSPO2, ATP4B, CCDC66, FXR2, ENPP3, GASK1B, GABARAPL1, LRRC57, BBX, NR3C2,
POM121L12, CCNB3, ANOS1, ASTE1, SYNE2, ENDOV, CTNNAL1, AP3S2, ZNF174, HTRA1, ITPRIPL1, MTMR14, DHH, IGF2BP2, ICAM4, SLC13A4, CYP17A1, CPVL, ACAD8, TOP6BL, HSD17B2, IFT27, ZNF701, GPR32, ZNF337,
RNLS, TNFAIP1, STX12, NFAM1, PGF, INHBC, PIN4, TAS2R3, ADAMTS15, CNTN6, HERC4, HNRNPA0, MINDY1, TBC1D2B, ARID3C, WSB2, ARHGAP25, TSSK6, TOB2, ABHD12, SLC35F6, C6orf15, ID3, GNPNAT1, NDEL1,
GSTP1, MAPK6, CLDN15, ZNF771, CMTM5, SYNGAP1, ZNF573, MUC4, EGR2, KYNU, BMPR1A, GLT1D1, NFIA, KCNK3, APCDD1, CCDC138, RBM20, ACVRL1, MYO1F, SPINDOC, WASF1, KLK8, PPM1H, ST7, UACA,
PLEC, SCN2B, MPPED1, BMPER, CTRC, KCNQ1, CFB, DCDC2, WFDC2, RNF181, CLTRN, CCDC102A, TRIM11, RAB4A, ELSPBP1, STBD1, SSBP2, C2CD2L, PRR11, CD5, NR2F2, KLRG1, KRT40, PDK3, DNAJC22,
C21orf58, PCDHA7, CFAP157, C18orf32, BIRC2, ARL2BP, C2orf42, GPX7, RASSF2, CAPN7, RAG2, SURF4, VWDE, IL13, PPME1, GSN, AMPD3, PSTPIP1, STUM, IGFL2, TM4SF20, NINJ2, BTN3A1, PDGFD, IL18R1,
TRIM45, ABHD16A, AMELX, CDKN2D, CLDN8, LIPA, GID4, THAP5, CCN4, GAREM2, SH3D19, CYB5R4, ASB14, PHKA1, ZC4H2, FCMR, CDC42EP2, MYO1C, ZNF93, SORBS3, NIPSNAP3A, TMEM64, DNAJC18, MMP2, PLP1,
CSNK1G1, HARBI1, KIF13A, NECAP2, SNAI1, NLRP10, STAP2, MAP3K9, ADORA2B, SH2D4A, SUSD3, DGCR2, RHBDD3, EFR3B, ZNF585B, DPY19L2, GABRA6, KCNK16, ZNF292, ARX, CYP11B2, STAU2, MAGEE1, KLHL32, CNTRL,
CRABP2, SCN4B, PUM2, H2BC26, PTCD2, KRTAP6-2, SZT2, ACTN2, CCDC134, GRIK4, NAT9, ZNF211, CENPB, GLS2, TTC16, RIMKLB, SCGB2A2, CLDND2, PLAC8L1, UCN3, GAS7, RNF13, DNMBP, TMEM132E, SUMF1,
GLI1, MSRB3, GNG13, ZNF791, MPST, KRTAP22-1, BICC1, NUGGC, MSMP, PCDHGB7, LIX1L, RDH14, TMEM267, SPTB, ANKRD29, MAP3K1, DZANK1, CYBA, NEDD9, PANK4, IFNA6, DUSP2, TMPRSS11E, CSPG4, MUC12,
RNASE11, H3-3B, LRRC40, GCA, FGF5, IL10, MAP1LC3C, FAHD2B, RUFY3, C18orf63, RALA, DDR2, TMEM43, EGLN1, FOXR1, RNF31, CRY1, ZCCHC14, TP53BP2, PGM5, EEF1AKMT2, SSH1, MRM1, MORC1, DSG2,
NAALAD2, GGH, ESAM, PABIR2, ZNF506, CLCN5, MOSMO, GIMAP4, SMARCC2, DNAJC5B, ASB12, RAB24, MSL2, RFXANK, XIAP, BCL7A, AVPR1A, CELA3B, IL17F, DNMT3B, NR1D2, PTCRA, DDI2, ITFG1, ARL6IP5,
SP2, GABRE, GLIS1, BRSK1, RSU1, CTH, ZNF671, TSHZ1, PADI4, MACROD2, NTM, ETV6, NLRP14, CXCL10, IGFBP5, TMEM222, GMPPA, BCL2L10, RBM5, EIF4A2, ABI3BP, CERS3, ASB3, UNKL, JOSD1,
C1orf74, CA7, GJD3, TMEM81, DHX35, CST9L, TMEM160, TFAP2C, TOB1, CPTP, METTL24, RECQL, LARP4, IL6, SLC45A3, SORCS3, RAPSN, GPX8, NTN5, LRCH2, FADS3, INSC, GGACT, ARF3, CYFIP1,
FOXE1, KIAA0319L, MS4A13, TOMM7, DUOXA2, FOXQ1, RNF26, NCR2, PACC1, ACP5, TENT2, WDTC1, ATP1B1, ZNF728, SYAP1, SVIL, TLCD5, ZNF41, NKX2-5, KLK7, CEACAM5, MNMIP1, PSEN2, MESD, DLGAP2,
APH1A, RBM6, KHDRBS2, TM7SF2, IL37, HDGFL3, GAL3ST2, MBOAT7, ATP10D, SLC35G6, CDC25B, ARID5A, CCNL2, C19orf25, UGT2A1, C4orf33, SHISA6, CYB5R2, C1QC, SLAIN2, C10orf90, BRME1, AZU1, TRPV5, IAPP,
RAB34, ZNF366, ZFP69, DLX6, CACNA1H, ZNF23, SPIN4, ADORA2A, E2F2, SHLD2, KPNA5, PARP16, MPP4, ELK4, UNC45A, BRINP3, GNAQ, DCUN1D5, PATE4, CMBL, C16orf78, TNFSF9, ALDH3A1, PLEKHH2, H4C5,
GGT7, GCNT3, INSM2, EEF1AKMT4, TMEM51, IL22RA1, PMEPA1, RNF126, PDP2, CALU, ANAPC13, KRT12, IL36RN, CES3, NXPH3, FZD3, OCM, NTN4, PLSCR1, KLK11, DHRS4, SLC35F2, SLCO5A1, AICDA, C12orf56,
PHLDB2, KLK2, GSTK1, PRSS37, MSS51, ERICH1, FHIP2B, NSMF, TMOD2, TINAGL1, LMAN1, TUB, SMYD2, ZNF789, UGT8, SIGLEC1, NTNG2, POSTN, CCDC28B, CRYGC, SMIM12, NLRP5, RDH5, TMEM97, CRISP1,
MASP2, SLC35D2, MIX23, PRSS12, FOXK1, CUL9, LRRTM3, TM6SF1, NPTN, TFPT, UBE2E2, ENAM, TAF9, EYA2, DACT1, PALLD, STPG4, METTL15, CA13, LCA5L, ITGBL1, ACOT6, HSD17B6, ABHD15, RB1,
CASP7, USP12, ZNF44, ZNF532, SLC6A8, MAPK15, CKS2, APOBEC3H, C22orf39, TCF24, BOLL, DGCR6, DUSP14, ARSI, C12orf60, ACAN, ALDOC, ARHGEF40, MS4A1, AK5, ENPP5, H3C1, WIPI1, MAEL, OTUD1,
SCARF2, NAGA, GLB1, DHDH, OSBP2, FBF1, RGS11, NDUFS4, CRYBA4, VAV3, TSPAN31, BTLA, BPIFB3, DAPK2, SFTPA1, RHCG, FSTL5, SETD4, RBM26, ASPHD1, KLRC3, CREG2, PTX3, CUL4B, FKBP10,
CA3, ZNF71, CD276, SIGIRR, RFX8, PIGH, GPANK1, CAMSAP1, NMB, SNX20, WBP1L, DEFB125, METTL18, FILIP1, GPRC5B, ATG10, SMDT1, CHODL, RAP1A, GAS2L3, IQCH, PRPH, PTPRD, GTF3C6, B3GNT3,
RAPGEF1, JUN, NCF2, GRAMD1C, DHRS11, FLRT3, MLX, CKMT2, SET, RIBC1, IL24, APOL6, C14orf119, CD109, CTTNBP2, ALDH1A3, HOXD4, RHPN2, IRX3, ITLN1, SLC35D4, EBF4, DGAT1, DAPK3, SNN,
CLEC1B, DTX4, NIF3L1, SCN7A, COL3A1, GP1BA, FOSB, ATP11C, COL12A1, PABPC4, PPP3CC, TMUB2, SUGCT, C1GALT1C1, TVP23A, MIEF2, C19orf73, COL4A3, CCDC144A, NACA2, PDCL3, B3GAT1, NDST3, MS4A14, KRT39,
MAGED2, AQP2, CES5A, SIX2, CLCF1, AKAP13, MID2, FCHSD1, C16orf90, ANXA4, VSIG10, LEFTY1, IRX2, MTRES1, TMED5, ERLIN2, NAPB, USP14, CABLES1, BHMT, ZNF143, IL17RC, TMEM229B, RAB30, ADM2,
ACOX3, SPRR4, CIMIP4, CSGALNACT1, CCDC68, RTL4, PTF1A, SERPINB12, ZCCHC10, DDN, CSTPP1, GFAP, CNGA3, HOMER1, LRRC8A, MON1B, NADK, QDPR, CIDEC, FAM168A, ZNRF1, ABHD13, NNAT, WDFY4, BTK,
UBXN1, NAP1L4, PARP4, MLANA, TRDMT1, ZNRF4, FTSJ1, ZNF821, ESRP2, ENO3, SPMIP6, CAPN13, PPP2R5A, PRKAG2, TAF13, ZNF30, SAFB2, HOXD10, ELMO2, MRAP, SRPK3, ADAM18, FAM217A, HNRNPA1L2, DERL3,
RNF14, MSL1, RASGRF2, SACK1D, GNGT2, REC8, PLEKHA5, MUC15, SMR3B, PRRG2, RIOK3, TMEM65, SH3BP5L, OAZ3, CISD3, GGNBP2, UBE2V2, ASPDH, SERPINA9, STK32A, ITGA2B, SHISA5, SERPINE2, TLL2, HPSE,
ZNF208, C2orf80, SHMT1, ERO1B, POC1A, DGKH, WDR93, LRIF1, ZNF14, CPLX3, RAB2B, RNF2, SOX10, PRDX3, TMEM33, PLEKHA1, STXBP5, FZD5, SCARA3, KBTBD11, PPIL3

Set: ISTMEL1
Melanoma cell line (Cancer Dependency Map)
Link: https://depmap.org/portal/cell_line/ACH-002143
